GO term: succinyl-CoA catabolic process
Species: Canis lupus familiaris
Database: Gene Ontology annotations
Description: The chemical reactions and pathways resulting in the breakdown of succinyl-CoA.
Identifier: GO:1901289
Synonyms: succinyl-CoA breakdown; succinyl-CoA catabolism; succinyl-CoA degradation
Parent terms: is a succinyl-CoA metabolic process; is a sulfur compound catabolic process; is a purine-containing compound catabolic process; is a nucleoside phosphate catabolic process
Aspect: biological process
Evidence codes: IEA electronic annotation

Genes annotated directly (3):
- NUDT19 (nudix hydrolase 19): involved in, IEA
- NUDT7 (nudix hydrolase 7): involved in, IEA
- NUDT8 (nudix hydrolase 8): involved in, IEA
